microRNA set: chemokinesis (GO:0042466)
Species: Rattus norvegicus
Database: miEAA, GO Annotations indirect mature

microRNAs (2):
rno-miR-190a-5p, rno-miR-27b-3p
